GO term: ribonuclease H2 complex
Species: Candida parapsilosis CDC317
Database: Gene Ontology annotations
Description: A protein complex that possesses ribonuclease H activity, in which the catalytic subunit is a member of the RNase H2 (or HII) class. For example, in Saccharomyces the complex contains Rnh201p, Rnh202p and Rnh203p.
Identifier: GO:0032299
Synonyms: RNase H2 complex
Parent terms: is a intracellular protein-containing complex; is a catalytic complex
Aspect: cellular component
Evidence codes: IEA electronic annotation

Genes annotated directly (1):
- CPAR2_403630 (uncharacterized protein): part of, IEA
